Curated Gene Ontology annotations of one organism
Evidence codes: ISS sequence or structural similarity

superoxide dismutase activity (molecular function, GO:0004784)
- sodA (Superoxide dismutase [Mn/Fe]): enables, ISS

Organism: Streptococcus porcinus
